# Asparagine N-linked glycosylation

Organism: Homo sapiens
Source: Harmonizome dataset Reactome Pathways 2014
Set type: pathway

Genes (118):
ALG1 ALG10 ALG10B ALG11 ALG12 ALG13 ALG14 ALG2 ALG3 ALG5 ALG6 ALG8 ALG9 B4GALT1 B4GALT2 B4GALT3 B4GALT4 B4GALT5 B4GALT6 CALR CANX CMAS CTSA DAD1 DDOST
DHDDS DOLK DOLPP1 DPAGT1 DPM1 DPM2 DPM3 EDEM1 EDEM2 EDEM3 FUT8 GANAB GFPT1 GFPT2 GLB1 GMPPA GMPPB GNE GNPNAT1 LMAN1 MAGT1 MAN1A1 MAN1A2 MAN1B1 MAN1C1
MAN2A1 MAN2A2 MANEA MCFD2 MGAT1 MGAT2 MGAT3 MGAT4A MGAT4B MGAT4C MGAT5 MLEC MOGS MPDU1 MPI MVD NANP NANS NEU1 NEU2 NEU3 NEU4 NPL PDIA3 PGM3
PMM1 PMM2 PREB PRKCSH RFT1 RPN1 RPN2 SAR1B SEC13 SEC23A SEC24A SEC24B SEC24C SEC24D SEC31A SLC17A5 SLC35A1 SRD5A3 ST3GAL1 ST3GAL2 ST3GAL3 ST3GAL4 ST3GAL5 ST3GAL6 ST6GAL1
ST6GAL2 ST6GALNAC1 ST6GALNAC2 ST6GALNAC3 ST6GALNAC4 ST6GALNAC5 ST6GALNAC6 ST8SIA1 ST8SIA2 ST8SIA3 ST8SIA4 ST8SIA5 ST8SIA6 STT3A TUSC3 UAP1 UGGT1 UGGT2

Link: http://www.reactome.org/PathwayBrowser/#/R-HSA-446203
